# Adipose - Subcutaneous Female 70-79

Organism: Homo sapiens
Source: Enrichr library GTEx Tissues V8 2023
Set type: genes expressed above or below average in a tissue or tissue sample
Resource: https://gtexportal.org/home/

Up-regulated or higher (100):
- ABCD2 (ATP binding cassette subfamily D member 2)
- ACER2 (alkaline ceramidase 2)
- ACKR3 (atypical chemokine receptor 3)
- ACO1 (aconitase 1)
- ADCY4 (adenylate cyclase 4)
- ADGRL4 (adhesion G protein-coupled receptor L4)
- ADRA2A (adrenoceptor alpha 2A)
- AGPAT2 (1-acylglycerol-3-phosphate O-acyltransferase 2)
- AGTR1 (angiotensin II receptor type 1)
- AIFM2 (AIF family member 2, ferroptosis suppressor)
- ANGPT2 (angiopoietin 2)
- ANGPTL4 (angiopoietin like 4)
- ANGPTL8 (angiopoietin like 8)
- APOL3 (apolipoprotein L3)
- ARHGAP20 (Rho GTPase activating protein 20)
- ATP8B4 (ATPase phospholipid transporting 8B4 (putative))
- AVPR2 (arginine vasopressin receptor 2)
- CD248 (CD248 molecule)
- CIDEC (cell death inducing DFFA like effector c)
- CPNE8 (copine 8)
- CXCL12 (C-X-C motif chemokine ligand 12)
- CYGB (cytoglobin)
- CYP19A1 (cytochrome P450 family 19 subfamily A member 1)
- DEFB132 (defensin beta 132)
- DGAT2 (diacylglycerol O-acyltransferase 2)
- DLL4 (delta like canonical Notch ligand 4)
- EBF1 (EBF transcription factor 1)
- EBF3 (EBF transcription factor 3)
- ELMOD3 (ELMO domain containing 3)
- ELOVL5 (ELOVL fatty acid elongase 5)
- ESYT1 (extended synaptotagmin 1)
- FAM124B (family with sequence similarity 124 member B)
- FAM13A (family with sequence similarity 13 member A)
- FAM89A (family with sequence similarity 89 member A)
- FASN (fatty acid synthase)
- FZD4 (frizzled class receptor 4)
- GFRAL (GDNF family receptor alpha like)
- GPAM (glycerol-3-phosphate acyltransferase, mitochondrial)
- GPD1 (glycerol-3-phosphate dehydrogenase 1)
- GPIHBP1 (glycosylphosphatidylinositol anchored high density lipoprotein binding protein 1)
- GPR146 (G protein-coupled receptor 146)
- GRK3 (G protein-coupled receptor kinase 3)
- GYG2 (glycogenin 2)
- HILPDA (hypoxia inducible lipid droplet associated)
- HOXC5 (homeobox C5)
- HTR1F (5-hydroxytryptamine receptor 1F)
- IGF1 (insulin like growth factor 1)
- INHBB (inhibin subunit beta B)
- IRX6 (iroquois homeobox 6)
- ITGB1BP1 (integrin subunit beta 1 binding protein 1)
- KDM7A (lysine demethylase 7A)
- KLB (klotho beta)
- LGALS12 (galectin 12)
- LPL (lipoprotein lipase)
- LRRC32 (leucine rich repeat containing 32)
- LRRC8C (leucine rich repeat containing 8 VRAC subunit C)
- MAS1L (MAS1 proto-oncogene like, G protein-coupled receptor)
- MEOX1 (mesenchyme homeobox 1)
- MFAP3 (microfibril associated protein 3)
- MMRN2 (multimerin 2)
- MOCS1 (molybdenum cofactor synthesis 1)
- MYCT1 (MYC target 1)
- MYEOV (myeloma overexpressed)
- NCOA7 (nuclear receptor coactivator 7)
- NR1H3 (nuclear receptor subfamily 1 group H member 3)
- NSDHL (NAD(P) dependent 3-beta-hydroxysteroid dehydrogenase NSDHL)
- OPN4 (opsin 4)
- PCSK5 (proprotein convertase subtilisin/kexin type 5)
- PDGFRB (platelet derived growth factor receptor beta)
- PHLDA3 (pleckstrin homology like domain family A member 3)
- PKD1L2 (polycystin 1 like 2 (gene/pseudogene))
- PLIN2 (perilipin 2)
- PLIN4 (perilipin 4)
- PLXND1 (plexin D1)
- PNPLA2 (patatin like domain 2, triacylglycerol lipase)
- PPARG (peroxisome proliferator activated receptor gamma)
- PRRT4 (proline rich transmembrane protein 4)
- PRRX1 (paired related homeobox 1)
- PTGES (prostaglandin E synthase)
- RAPGEF3 (Rap guanine nucleotide exchange factor 3)
- RDH5 (retinol dehydrogenase 5)
- RETSAT (retinol saturase)
- S1PR1 (sphingosine-1-phosphate receptor 1)
- SCD (stearoyl-CoA desaturase)
- SLC25A1 (solute carrier family 25 member 1)
- SPAAR (small regulatory polypeptide of amino acid response)
- SPRY1 (sprouty RTK signaling antagonist 1)
- STAT5A (signal transducer and activator of transcription 5A)
- STEAP4 (STEAP4 metalloreductase)
- TACR1 (tachykinin receptor 1)
- THRSP (thyroid hormone responsive)
- TIE1 (tyrosine kinase with immunoglobulin like and EGF like domains 1)
- TLL1 (tolloid like 1)
- TMEM135 (transmembrane protein 135)
- TNFAIP3 (TNF alpha induced protein 3)
- USHBP1 (USH1 protein network component harmonin binding protein 1)
- VKORC1L1 (vitamin K epoxide reductase complex subunit 1L1)
- ZNF366 (zinc finger protein 366)
- ZNF548 (zinc finger protein 548)
- ZNF593 (zinc finger protein 593)
